nimodipine
Homo sapiens, DrugCentral

Targets (15):
- ADORA3 (adenosine A3 receptor): pKi 5.072; gpcr
- CACNA1C (calcium voltage-gated channel subunit alpha1 C): blocker; mechanism of action; ion channel
- CACNA1D (calcium voltage-gated channel subunit alpha1 D): blocker; mechanism of action; ion channel
- CACNA1F (calcium voltage-gated channel subunit alpha1 F): gating inhibitor; pIC50 6; ion channel
- CACNA1H (calcium voltage-gated channel subunit alpha1 H): pKi 5.252; ion channel
- CACNA1S (calcium voltage-gated channel subunit alpha1 S): gating inhibitor; pIC50 6; ion channel
- CACNG1 (calcium voltage-gated channel auxiliary subunit gamma 1): ion channel
- CNR1 (cannabinoid receptor 1): pKi 5.863; gpcr
- CYP2C19 (cytochrome P450 family 2 subfamily C member 19): pIC50 5.398; enzyme
- CYP2C9 (cytochrome P450 family 2 subfamily C member 9): pIC50 6; enzyme
- CYP3A4 (cytochrome P450 family 3 subfamily A member 4): pKi 6.12; enzyme
- NR1H4 (nuclear receptor subfamily 1 group H member 4): pIC50 5.05; nuclear hormone receptor
- NR1I2 (nuclear receptor subfamily 1 group I member 2): pEC50 6.41; nuclear hormone receptor
- NR3C2 (nuclear receptor subfamily 3 group C member 2): antagonist; pIC50 6.8; nuclear hormone receptor
- SLC28A1 (solute carrier family 28 member 1): pKi 6.364; transporter
